# dystonia 37, early-onset with striatal lesions

Organism: Homo sapiens
Source: Alliance of Genome Resources disease annotations
Evidence codes: IAGP association of genotype and phenotype

A dystonia characterized by the onset of progressive dystonia, dysphagia, and choreoathetosis in the first months or years of life that has material basis in homozygous or compound heterozygous mutations in the NUP54 gene on chromosome 4q21.

Associated genes (1):
- NUP54 (nucleoporin 54): implicated, IAGP

Identifier: DOID:0060956
Synonyms: DYT37
Parent terms: is a autosomal recessive disease; is a dystonia
